respiratory chain complex II (succinate dehydrogenase)
Dictyostelium discoideum, Gene Ontology annotations

A part of the respiratory chain, containing the four polypeptide subunits of succinate dehydrogenase, flavin-adenine dinucleotide and iron-sulfur. Catalyzes the oxidation of succinate by ubiquinone. Connects the TCA cycle with the respiratory chain.

Identifier: GO:0045273
Parent terms: is a membrane protein complex; is a respiratory chain complex; is a oxidoreductase complex
Aspect: cellular component
Evidence codes: IBA biological aspect of ancestor; ISS sequence or structural similarity

Genes annotated directly (4):
- sdhA (complex II, flavoprotein subunit): part of, ISS; IBA
- sdhB (complex II, iron-sulfur protein subunit): part of, ISS
- sdhC (complex II, cytochrome b560 subunit): part of, ISS; IBA
- sdhD (complex II, cytochrome b small subunit): part of, IBA
